Organism: Homo sapiens
Source: Harmonizome dataset Achilles Cell Line Gene Essentiality Profiles
Set type: cell line
Association: gene-cell line associations by sensitivity of cell line to gene knockdown
Measurement: relative cell proliferation

Increased fitness (312):
MFNG, P2RY13, HESX1, ZNF200, KIR2DL4, PSMB6, CACNA2D4, ECEL1, HOXA4, TRPV6, UBE2H, GADD45G, SSH3, LTBP4, SLC35B1, SLC12A2, UTP4, NOXA1, TRIP13, SYT11, DFFA, IVD, MAP3K14, BRSK1, USP17L5,
EHMT1, S100A7A, H1-2, TMPRSS4, LCK, ADPRHL1, PRDX1, TNFSF14, CRYBB2, NEFL, SNU13, SLC5A9, GSS, SRRT, CD151, NUTF2, TCF19, SORD, NFATC3, ST6GALNAC6, MGAT3, RBBP4, ZCCHC3, UBQLNL, DGCR2,
B3GAT2, ST7, ZNF222, CBR3, RNF148, TRIM58, RWDD2A, TRAF3, CHDH, ZNF546, TNS1, CISH, PSMA7, DHX38, IL10, PPIE, CAPN5, MS4A2, CCR8, PAPPA2, HTR1D, ZNF737, VCP, FBXO17, PUF60,
GCLM, MPG, OSGEP, NAPA, PPP4C, EIF2S2, C8A, NEDD4, SOX4, MAPKAPK5, ARF5, TPSG1, SLC12A6, RBP5, CCNDBP1, PCDHA6, PTPN12, PPME1, IRS2, GPR35, LAD1, BCKDHA, STK3, ZNF257, MICAL3,
ADORA3, SUMO2, ATP6V0E2, TPSD1, CASP6, H2BC11, LSM2, UBR1, WNT9B, UBE2R2, ARG1, HES6, EXOSC4, UBB, PPP2R5A, DDX19B, ZNF160, ZNF584, MYL7, OVOL1, RDH8, LRRK2, NSD2, CLCNKB, PRKACG,
PRPF38A, QRFPR, TNFRSF14, IFNAR1, LSM3, PGD, CYLD, DDX46, PTPRM, RNF113A, SLC10A4, TK1, RANBP2, NRIP3, HSPA8, CHD2, NECAB2, PLPPR2, CD1C, MTHFR, TGFB1, CHI3L2, SF3B3, NOTCH2, EIF2B3,
PQBP1, NUMBL, LRP6, RNF24, GBX2, ADAR, SHC1, CDK18, TMED7, FBXO27, TAS2R50, POLR2F, ILF3, ERH, AKR1A1, SNRPC, AGAP2, ATF7, SECISBP2L, PCDHA11, CALN1, SLC23A1, ALG1, GPS1, IL25,
ZP2, SLC35D4, POLN, AQP12A, PCBP1, SCUBE3, RPL34, METRN, SF3B4, ABCD3, SEPHS1, CD109, SUPT5H, FHIT, SRSF8, OR2L13, ALG6, CHRNA3, VHL, APOA2, STAT3, USP17L3, TCF4, CIB4, MMP13,
PSME1, HOXA9, SLC35A4, COPA, HNRNPA3, SMPDL3A, GAK, ABCB7, CSE1L, AMY2B, SOD3, HOMEZ, ZNF689, SRSF7, ULBP3, CKM, OGFR, BBS4, HNRNPA1L2, WNT4, EPHA5, ACTR6, MYCN, MAN1A1, SMAD5,
DLX3, CAND1, EXO1, KRT17, ACTL6A, LMNB1, PLXND1, MARK3, AHCY, SSTR2, ZNF781, COPS2, REPIN1, MKRN3, SCN5A, ITGB1, ARCN1, SLC16A14, CXCL6, SAR1B, SLC71A2, RPS4X, OSR1, SEPTIN3, GPR151,
NOP16, EMX2, APOC3, PCDHA2, ACR, HRH2, TLE5, MGAT2, NDUFB3, TMEM130, ZC3H13, SLC6A16, IL4R, MXD4, RAB33A, KCTD3, SLC6A10P, TAF13, EIF3J, LTBR, DHPS, BCL7A, UBL3, USP17L1, UBTF,
RBM25, SLC25A33, ISY1-RAB43, P2RX7, PDE12, CTSC, GPR155, ABCA6, MYBL1, ISY1, KLK4, BST2, FOXD1, S1PR3, SIRT7, RPS15A, INPP5D, RNF181, PIAS4, NME7, SCAP, STAT5B, ADRA1B, AATF, ZNF787,
WNT7B, DDB1, USP17L4, GCM1, XPNPEP3, THBS1, PSMC5, ALG8, BCS1L, SLC2A3, LOC390877, LOC441528

Decreased fitness (296):
CPAP, ZNF140, ETFDH, ITPR3, NR3C2, MFAP1, MMP2, GALNT6, MED13L, PLOD3, FAM120A, PCSK9, DPP3, SLC16A1, ALG1L1P, GPR19, ATP6V1H, DNAJC8, ZNF37A, CCL7, SATL1, USP30, ZNF41, BMP7, ARPC5,
LBX1, SEMA5A, SOX18, PKD2L2, RXRG, PRKN, ABHD10, RHOB, CCR7, ETV6, C14orf39, OR1E1, RASAL1, DDX50, SERPINA12, GYS2, SP5, CPLANE2, PAWR, ISL1, ROBO3, SOX30, GPX5, GALNTL5, ADAMTS10,
MOGAT1, GMDS, SLC10A3, WDR83, PDXK, IL1B, BTAF1, KAT2B, SARDH, LIG4, TMEM14A, XYLB, ADGRD2, HSD17B12, BRD8, PTGS1, NPTN, NFX1, PIK3CD, GABBR2, PHF11, NDUFB4, DSCAM, GTF2A1L, SSX8P,
MLC1, CARD14, KIF5A, USP40, H3C8, DCP1B, SLC25A13, BCL2L10, CAPN2, SLC6A4, RAB9A, RNF144A, RCSD1, TTLL4, DNASE1L2, KCNJ10, ITGA4, LRP3, CIRSR, PCDHGA2, MYF6, H4C13, ARL13B, SNTB2, USP20,
ERBB3, PLCD3, ITGB4, PRKCZ, AGPAT2, PHKB, MXD3, RAPGEF1, PRDM12, PSAT1, CYP27C1, AGBL3, SKAP1, IRAG2, SGCB, KIR2DS1, TRIB3, GPX1, TMOD1, ACO2, SERPINA2, GSC, XRN2, RGS18, PDCD1LG2,
POLR1C, NECTIN2, EFNA3, CELF3, ZNF461, HNRNPA0, PSMA6, PTGER1, RSPO3, DICER1, APOA5, MOCS2, STK32C, PIK3C2G, GIPR, GALNS, OR2T1, ATP6V0A1, PCDHB11, SNAPC4, ZNF45, RAB43, HOXC11, ZNF473, ZNF621,
CP, ZNF788P, NDUFB7, CYP2C9, BCORL1, IL1R1, CNGA3, NPHP4, TAS2R9, CCL25, RAC3, FOXK2, SLC6A9, C8G, TASP1, ZNF800, FZD8, TSC22D2, SIRT1, DSG4, ALG12, ZNF600, EXOSC2, CHRNB2, THOP1,
SMAD9, ADGRF5, TRIM45, ENO1, CYP11B2, SLC35B4, ARHGAP35, GRK7, JAG2, MUSK, NUDT13, CACNA2D2, RNF130, MS4A7, DTX3L, RCN1, AP4S1, CX3CL1, IL3RA, CELA2B, CBS, EPB41, QKI, PRSS12, CUL1,
DUSP22, HOXA10, NUDT1, LHX8, GEN1, CAPN7, TMPO, LHX5, FZD9, MAT2B, MNT, AQR, PDHA2, OR2S2, TRIP12, HNMT, PAF1, SYT9, EXOSC9, CLDN14, ADGRE3, ARID3A, IRF2BP1, NTAN1, ACCS,
CACNB4, LPAR1, POP1, PAK5, STON1-GTF2A1L, TRIM26, CLIP1, CSF3R, SLC16A5, CXCL16, HDAC1, UTRN, CHD5, GRIK3, ZRANB2, PCDHGB3, CRYBB1, SLC25A4, ZSCAN4, FNDC3B, MAD1L1, MSANTD2, ZNF407, FGD1, CALML3,
SPEN, SOX10, ADORA1, OR51T1, MTA1, NDUFB9, CCL5, LRP1B, ST8SIA6, IL10RB, CLASRP, SLC39A7, SYT3, HSF1, NAE1, PA2G4, CRK, SULT1C4, EXOC2, CNGA2, DCLK3, GRIA4, PSKH2, CYP4A22, CACNA1F,
TRIM41, ZNF197, GPR142, HSPA1A, TNPO3, SLX9, CHGA, CHEK2, SLC4A8, CBFA2T3, TAP2, CHD9, GPR31, SGK1, SMARCA5, PPM1D, PLCZ1, PCSK6, HIVEP1, BCL7C, PROKR2

Gene set: T98G
A immortal human brain-derived cell line cell that has the characteristics: Human cell line derived from glioblastoma multiforme (Caucasian). Hyperpentaploid chromosome count. TKG0471(Deposited from Tohoku Univ.). (Cell Line Ontology, CLO_0050636)
